SUPT6H
Homo sapiens, Enrichr library BioPlex 2017

Set type: proteins that physically interact with the named protein or belong to its complex
Resource: http://bioplex.hms.harvard.edu/

Genes (20):
DDB2, PPP1CA, VBP1, TBC1D22A, SKAP1, TMA16, POLR2E, STRAP, PIH1D1, SSRP1, H2AX, FBXW4, WSB2, TTC29, POLR2M, PVRIG, PFDN2, LMO2, UXT, RPRD1B
